Organism: Mus musculus
Source: Gene Ontology annotations
Aspect: biological process
Evidence codes: IEA electronic annotation; IMP mutant phenotype; ISO sequence orthology; ISS sequence or structural similarity

Genes annotated directly (2):
- Slc1a1 (solute carrier family 1 (neuronal/epithelial high affinity glutamate transporter, system Xag), member 1): involved in, ISS; IEA; ISO
- Nfe2l1 (nuclear factor, erythroid derived 2,-like 1): acts upstream of or within, IMP PMID:25092871

Further genes annotated to more specific terms (3):
Mfsd12 Slc7a11 Slc1a2

GO term: L-cysteine transport
The directed movement of L-cysteine into, out of or within a cell, or between cells, by means of some agent such as a transporter or pore.
Identifier: GO:0042883
Parent terms: is a sulfur amino acid transport; is a neutral amino acid transport; is a L-amino acid transport
Child terms with annotated genes: L-cysteine transmembrane transport (4)
